Set: MP_ABNORMAL_VITREOUS_BODY_MORPHOLOGY
Species: Mus musculus
Database: MSigDB 2026.2.Mm, Mammalian Phenotype Ontology
Description: any structural anomaly of the transparent, semigelatinous substance that fills the cavity behind the crystalline lens of the eye and in front of the retina
Exact source: MP:0002699

Members (426):
2610008E11Rik, 2610028H24Rik, 5730455P16Rik, a, AA986860, Abca13, Abhd6, Adamts10, Adamts12, Adamts18, Adamts6, Adamtsl4, Adgrl4, Agap1, Ahctf1, Aif1, Akap13, Akr1d1, Alas1, Aldh1a3, Alg11, Alox15, Angpt2, Ankrd11, Ankrd46,
Anxa3, Apaf1, Apcdd1, Aptx, Arf3, Arhgap44, Aspn, Asxl1, Atf7, Atg14, Atl1, Atn1, Atp11b, Atp1b1, Atxn7l3, Axin2, Bag5, BC048671, Bcorl1, Bex3, Bltp1, Bmp4, Bmpr1b, Btbd19, C1qtnf1,
C1ra, Cacna2d2, Calhm2, Cant1, Capn12, Cartpt, Casp2, Casz1, Cav1, Cbs, Cbx2, Ccbe1, Ccdc25, Ccn3, Ccnt1, Cd36, Cdk5rap3, Cdkn2a, Cdnf, Celsr1, Champ1, Chchd2, Chordc1, Chrnb2, Chrnd,
Chsy1, Cidec, Clca2, Cldn13, Clec5a, Cln8, Clstn1, Col18a1, Col4a1, Col4a5, Colgalt2, Coq6, Cox5b, Crabp1, Crmp1, Csnk1g2, Cstf3, Cthrc1, Ctrc, Cxcr4, Cyb561a3, Cyba, Cyp4f14, Cyp7a1, Dbnl,
Dhx8, Dis3, Disc1, Dnai7, Dnaja2, Dnajb11, Dnase1l2, Dnase1l3, Dnm1l, Dnmt3l, Drgx, Dst, Dusp8, Ebf2, Eef1akmt2, Eef1d, Eif2s1, Eif2s2, Eif3f, Elapor1, Eloa, Elp4, Emilin3, Eppin, Etfb,
Fa2h, Fads6, Fah, Fam120b, Fam162a, Fancd2, Farp1, Fbxo30, Fbxo5, Fgd5, Fgfr1op2, Fhip2a, Fkbp4, Fkrp, Fmnl3, Foxn2, Fpr3, Frmd6, Fst, Fzd4, Gabrg2, Galk2, Galnt13, Gapdh, Gas1,
Gdi2, Gfpt1, Ggps1, Glipr1, Gmps, Gna15, Gne, Gnpat, Gnptab, Gnptg, Got2, Gper1, Gpsm2, Grik3, Grik5, Gsta4, Hacd1, Hacd3, Hmbox1, Hmbs, Hmmr, Hnf4a, Hpdl, Hsbp1l1, Ifngr1,
Ift81, Il25, Il36rn, Il9, Il9r, Ints10, Ints15, Irgc, Itga6, Jak3, Kansl1l, Kat14, Kat8, Kctd1, Kif13a, Kifc2, Kirrel1, Klf7, Klhdc10, Klhl12, Klk5, Lactb, Lama1, Large1, Lat,
Lef1, Lim2, Lmcd1, Lpp, Lrp5, Maf, Malrd1, Man2a1, Mapk6, Mapt, Mc5r, Me2, Mei4, Mettl23, Mettl5, Mfsd1, Mid1, Mitf, Mmd, Mmp2, Mocs2, Mrpl18, Msh3, Msi2, Msx2,
Mtap, Muc5ac, Mynn, Myo10, Myo7a, Myoz1, Nadk2, Nbas, Ncoa3, Ncor2, Ndp, Ndufs1, Nectin1, Nectin3, Nell1, Nifk, Nol3, Nos2, Notch2, Nr2e1, Nr2f1, Nr6a1, Nt5dc1, Nt5e, Ntf5,
Nthl1, Nucks1, Nup210, Oprl1, Orc6, Ostf1, Padi4, Pax6, Pcdh18, Pcnt, Pcsk1, Pdcd7, Pdhx, Pdlim7, Pdp1, Pdzrn3, Pfkm, Phkg1, Pi16, Pign, Pip5k1c, Plac8, Plcb1, Pllp, Plxna4,
Pnma8b, Ppia, Pramel13, Prc1, Prkcz, Prkd2, Ptma, Ptpn18, Ptpru, Pxdn, Pygo2, Qars1, R3hcc1l, Rab11a, Rab19, Rab3gap2, Rabgap1, Rad51ap1, Ralgapa2, Rarb, Rbbp8nl, Rbl2, Rbm10, Rbm20, Rbm39,
Rbp4, Rcn1, Rfk, Ric8a, Riok3, Rit1, Ror2, Rpgrip1, Rpl24, Rrp1b, Rspo1, Rtn4rl2, Rusc1, Rxfp3, Rxra, Ryk, S100a1, S100a3, Sarnp, Satb1, Saxo1, Sec14l4, Sema3e, Septin2, Serping1,
Sesn1, Sh3tc1, Shank1, Slc10a1, Slc25a30, Slc2a5, Slc37a2, Slc44a3, Slc6a20b, Slc7a11, Slit2, Sostdc1, Sowaha, Sox30, Sox4, Sphk1, Spi1, Spin1, Spred2, Spryd3, Sptan1, Spz1, Srr, Ssr1, St8sia6,
Stat4, Stim1, Stk35, Stmn4, Stra6, Stx5a, Sulf1, Syde1, Synj1, Taar3, Taar8b, Taar8c, Tada1, Tat, Tbc1d5, Tbx1, Tbx3, Tcf21, Tctn1, Tgds, Tgfb2, Tgm6, Thbs2, Thop1, Tle3,
Tmcc2, Tmeff2, Tmem145, Tmem225, Tmem50b, Tmsb10, Tnfrsf11b, Tomm40, Top2b, Tph2, Trmt2a, Trp53, Trp53inp2, Tsc22d2, Tspan12, Tspan32, Tspan8, Ttr, Tube1, Tulp2, Tusc3, Txnl1, U2af1, Uggt1, Ugt2b38,
Usp38, Vangl2, Vcan, Vegfa, Vps13b, Vsx2, Vwa8, Wnt2b, Xbp1, Xdh, Yae1d1, Ylpm1, Zbtb12, Zbtb16, Zbtb24, Zbtb4, Zbtb43, Zc3h11a, Zc3h4, Zdhhc14, Zfc3h1, Zfp280c, Zfp423, Zfp469, Zfp930,
Zswim6
